Gene list: toxic diffuse goiter
Species: Homo sapiens
Database: Harmonizome dataset DISEASES Text-mining Gene-Disease Association Evidence Scores
Set type: disease
Association: gene-disease associations from automated text-mining of biomedical literature
Measurement: association by text-mining

Genes (10):
TDG TG TPO PRRC2A TRH PTN SERPINA7 ABCA1 HLA-DRB1 PRL
